D-bifunctional protein deficiency
Xenopus laevis, Alliance of Genome Resources disease annotations

A peroxisomal disease characterized by, in severe cases, infantile-onset of hypotonia, seizures, and abnormal facial features with most dying before age 2 years that has material basis in homozygous or compound heterozygous mutation in the HSD17B4 gene on chromosome 5q2.

Identifier: DOID:0090031
Synonyms: 17-BETA-HYDROXYSTEROID DEHYDROGENASE IV DEFICIENCY; DBP deficiency; PBFE DEFICIENCY; peroxisomal bifunctional enzyme deficiency
Parent terms: is a 17-beta hydroxysteroid dehydrogenase 3 deficiency; is a peroxisomal disease
Evidence codes: IEA electronic annotation

Associated genes (1):
- hsd17b4.L (hydroxysteroid (17-beta) dehydrogenase 4 L homeolog): implicated via orthology, IEA based on HSD17B4 (Hsa)
